Structure: gon_herm_dish_P
Species: Caenorhabditis elegans
Database: WormBase anatomy annotations
Description: Posterior epithelial sheaths of distal arms, no muscle fibers, herm gonad
Identifier: WBbt:0004500
Parent terms: is a gon_herm_dish_P

Genes expressed here (1):
- lin-12 (lin-12/Notch intracellular domain): WBPaper00002277
